Organism: Drosophila melanogaster
Source: FlyEnrichr library GO Biological Process GeneRIF Predicted zscore
Set type: genes predicted for the term from their co-expression with genes already linked to it

Genes (20):
Ada2a, Brf, Cap-H2, Dark, DIP2, disp, EcR, Eph, Ephrin, Fak, mle, msl-2, robo1, sd, Src42A, su(f), tara, TBPH, Wnt5, Zyx

Set: regulation of activin receptor signaling pathway (GO:0032925)
